Organism: Xenopus laevis
Source: Alliance of Genome Resources disease annotations
Evidence codes: IEA electronic annotation

Associated genes (2):
- prkag2.L (protein kinase, AMP-activated, gamma 2 non-catalytic subunit L homeolog): implicated via orthology, IEA based on PRKAG2 (Hsa)
- prkag2.S (protein kinase, AMP-activated, gamma 2 non-catalytic subunit S homeolog): implicated via orthology, IEA based on PRKAG2 (Hsa)

Disease: hypertrophic cardiomyopathy 6
A familial hypertrophic cardiomyopathy that has material basis in heterozygous mutation in the gene encoding the gamma-2 regulatory subunit of AMP-activated protein kinase (PRKAG2).
Identifier: DOID:0110312
Synonyms: CMH6; familial hypertrophic cardiomyopathy 6; PRKAG2-related cardiomyopathy
Parent terms: is a familial hypertrophic cardiomyopathy
